NKX6-1 (NK6 homeobox 1)
Homo sapiens, ChEA3 tissue library, fibroblast

Content: genes co-expressed with the factor in samples of this tissue

Co-expressed genes (300):
POU3F2 NXPH1 TRDC CLEC18B CHL1 SOX21 SYNPR RGS8 POPDC1 ADGRL3 MCHR1 SLC1A3 GOLGA7B LIPG NETO2 FABP7 CTNND2 ENC1 RBP1 LAMP5 ALK EFNB2 NELL1 CADM4 NPY5R
ADORA1 QRFPR GFAP TMEM255A RGS6 VGLL2 ASCL1 CSAG1 CTD-2318O12.1 MCIDAS KCNK9 MAGEA12 DPYSL3 AL589743.1 SSRP1 ST8SIA5 FOXM1 UNC5D CELSR2 MGAT5B ENTPD2 PMEPA1 CPSF7 RECQL4 SCG2
SIGLEC22P FAM168A AMH RP11-551L14.7 CACNG4 ZNF664 KCNIP1 CPT1B NCAPD2 SYTL5 ALX1 MDC1 FOXG1 RIPPLY1 TEX14BP FKBP4 ATP1A1 DDX11 CSAG4 SMIM45 GANAB GOLM1 CALCRL EPHA3 LMO2
CHTF18 GYS2 KHDRBS1 SNRNP200 PLCH1 MAGEB2 SPEM1 FABP5P7 NEFL SLC25A18 HNRNPK NPY2R PREX1 TRDV2 SF3B3 EFTUD2 PKN3 RP11-667M19.4 IPO8 KCNN4 PRPF19 PCDHA2 CDH24 ITGA3 DDX12P
RHBDL3 RP13-379L11.3 NUP62CL RP11-665E10.3 AP005242.1 RP11-592P9.3 ADIPOR2 SMC1A RPS2 PRRC2A RP11-545J16.1 VASH1 U2AF2 CRB2 PAGE5 RP11-22B23.1 OR2T32P RBMY2QP OR2T8 ATXN2L SEZ6L MTA2 RP11-1081M5.3 STIP1 CDH4
NSD2 ADAMTS15 FXYD6 MAZ TROAP OR2T33 SPINK2 HDGF POLD1 PAGE2 APH1A FBP2 RP11-364B14.3 QKI PIPOX KIF18B OR6F1 SRRT SULF2 MCM4 NEMP1 NEURL4 PLXNA4 CEMIP2 DHX9
WDR6 SF1 CDH2 DHFR C7orf57 DMBT1 RP11-108A14.2 FXYD6-FXYD2 MAGEC2 XPO6 SF3A1 CDRT15L2 NONO LMNB1 RP11-669M2.2 ILF3 EPHA5 VENTXP5 NUP188 FANCA TMEFF2 KIR2DL4 SHISA8 OTX1 COLGALT2
MLC1 POLE PFKFB3 KRT80 KCNK13 SENP3 FAM199X AK4P3 NUP153 JPT2 HNRNPL TACC3 FANCG RPA1 H1-0 RXFP2 EDC4 C1QL1 KIFC1 FANCI INPP5J CLUH TMEM201 WSCD1 GTF2H4
EIF4G1 HIRA ANLN KHSRP PRPH HOXB9 MAGEA3 DDX39B SRSF1 KRT81 PCDHB5 GDI1 CD207 GRIK3 CHTF8 XRCC6 CNR1 AMOT LBR PES1 HMX1 CDK2 ARHGAP33 CA2 XPO1
CCHCR1 KAT2A PTGFRN PRDM13 SH3BP4 MEN1 PTBP1 E2F6P4 CDC45 PRKACA PCBP2 ZNF768 RP11-125O5.2 GSK3A RPS4X UBQLN4 MCMBP GNG13 CDC25A MYBL2 HNRNPA3 KPNB1 WBP11 ESX1 SRRM2
CRKL MYLK2 BAG6 PRPF8 CLSTN1 ANP32A RACGAP1 STOX1 FEN1 UBQLN1 CCDC85C PSMD3 PARP1 DCAF8L1 EDNRB RAVER1 CDCA5 HNRNPUL1 FAM27E3 HNRNPA2B1 GRK2 INCENP HNRNPA1 NPS MED24
PKMYT1 BNC1 CPOX TELO2 AC006449.1 AC006449.2 NPY1R DAG1 TUBA1B CDX2 UBA2 E2F1 KLC2 NID1 ARRB2 MTHFD1 PAN2 EN2 AK2 CORO2B ATN1 KCNE4 TIMELESS GAP43 EWSR1
